ferroxidase activity
Caenorhabditis elegans, Gene Ontology annotations

Catalysis of the reaction: 4 Fe2+ + 4 H+ + O2 = 4 Fe3+ + 2 H2O.

Identifier: GO:0004322
Parent terms: is a oxidoreductase activity, acting on metal ions, oxygen as acceptor
Aspect: molecular function
Evidence codes: IEA electronic annotation

Genes annotated directly (3):
- frh-1 (Frataxin, mitochondrial): enables, IEA
- ftn-1 (Ferritin): enables, IEA
- ftn-2 (Ferritin): enables, IEA
